Transcription factor: NEUROG2 (neurogenin 2) (part 2 of 4)
Species: Homo sapiens
Database: UniBind robust binding sites
Method: ChIP-seq peaks with a well-placed motif match, within 1000 bases of a transcription start site; from most of the collection's experiments

Genes with a site, most supported first, continued:
MAP1A, SHC4, EID1, RSL24D1, AAGAB, IQCH, THSD4-AS1, CHRNA5, ABHD2, AC013565.3, CRAT37, ENSG00000258754, SYNM, ENSG00000259475, AC090907.1, LMF1-AS1, UNKL-AS1, NOXO1, GLIS2, C16orf82, AC092725.1, ATP2A1, ATP2A1-AS1, PRR14, LONP2,
ENSG00000205414, RPGRIP1L, FTO, ENSG00000262691, CLMB, ENSG00000260498, ENSG00000260443, ENSG00000287351, TRARG1, ENSG00000280408, ENSG00000262777, AC090617.2, TRPV3, SPAG7, AC004771.4, SHBG, SAT2, ENSG00000280168, AC005224.1, TLCD1, AC010761.6, TP53I13, AC104564.3, DHRS11, RARA,
RARA-AS1, KRTAP4-7, KRT15, AC100793.2, ENSG00000291209, HOXB-AS1, AC027801.3, ENSG00000249406, TOB1, TOB1-AS1, RN7SKP94, ACE, NAT9, SLC38A12, SLC25A19, C1QTNF1, LOC101928855, AC139149.1, AP005210.2, AC106037.3, MIB1, LINC01915, ENSG00000264345, DTNA, SMAD7,
LIPG, ACAA2, ENSG00000267322, ELAC1, ENSG00000267699, ENSG00000266256, CIRBP, TCF3, SGTA, MFSD12, AC005786.2, AC005594.1, SYCE2, MIR5695, DAND5, ADGRE5, TPM4, AC008764.7, ENSG00000279748, TMEM221, RNU6-1028P, ENSG00000221857, FXYD1, ENSG00000279619, COX7A1,
ZNF383, ITPKC, ENSG00000269014, INAFM1, LIN7B, LENG8, LENG8-AS1, ENSG00000242136, SLC66A3, MIR3681HG, NBAS, ENSG00000224361, RNU6-951P, PNO1, DNAAF10, RNU1-38P, ENSG00000229498, LIMS1, NR4A2, TANC1, AC079305.1, INPP1, MFSD6, C2orf66, CLK1,
PPIAP68, ENSG00000279348, INHA, MFF, MFF-DT, DNER, RAMP1, TWIST2, AGXT, TBC1D20, LOC100289473, LAMP5, LAMP5-AS1, LINC00652, LCDR, GGT7, SULF2, PEDS1-UBE2V1, PEDS1, LINC01270, ADNP, ADNP-AS1, JAM2, CRYBB1, MTMR3,
EIF3D, LGALS1, MICALL1, RPL3, SNORD43, ENSG00000235513, RANGAP1, CSDC2, LOC105373044, TSPO, GRAMD4, TRABD, AC090945.1, ZBTB47, SMARCC1, P4HTM, LOC124909376, NDUFAF3, MIR425, MIR191, USP4, APPL1, HESX1, PDHB, PRICKLE2,
GXYLT2, GBE1, ENSG00000184220, FILIP1L, LINC00635, AC117509.1, KALRN, PLXND1, TFDP2, GYG1, AC117386.2, SIAH2, ENSG00000289005, LINC00881, ENSG00000289409, AC069243.1, ZMAT3, ENSG00000233885, AP2M1, ETV5, LINC02028, AC128709.1, SH3BP2, LINC01587, NKX3-2,
RBPJ, CRACD, GRSF1, SDAD1, CNOT6L, ENSG00000289379, SLC39A8, ENSG00000249519, PDE5A, LARP1B, ANAPC10, ABCE1, ENSG00000285713, ENSG00000248571, GLRB, SORBS2, DNAJC21, NADK2, EGFLAM-AS5, NNT, ENSG00000248092, ZFYVE16, ENSG00000289317, NR2F1, RFESD,
AC099509.2, MACIR, APC, AC008667.3, AC008667.4, AC011396.1, PPP2R2B, EBF1, NSD1, ENSG00000279821, SERPINB8P1, AL445309.1, ENSG00000230570, AL512380.2, NEU1, RNY3P15, ANKS1A, ENSG00000286550, CMTR1, AL136131.2, ENSG00000289988, SLC16A10, ZUP1, PKIB, ENSG00000219284,
LAMA2, ENSG00000232618, PEX3, ADAT2, RNA5SP221, ENSG00000215223, LRP11, RAET1E-AS1, ULBP3, ZDHHC14, AL117344.2, GPER1, ENSG00000188365, AC093620.1, UMAD1, ENSG00000283549, ITGB8, LOC100506236, ENSG00000253552, SCRN1, PPP1R17, LSM5, DPY19L1, ENSG00000287249, GCK,
MAGI2-AS3, DBF4, SLC25A40, CASTOR3P, CUX1, ST7-OT4, ST7-AS1, ENSG00000273596, ENSG00000288635, ZC3HAV1L, ZNF282, ARHGEF10, MCPH1, MCPH1-DT, XKR6, SH2D4A, CSGALNACT1, ANK1, ENSG00000289514, TMEM70, AP001330.1, BAALC, ENSG00000236939, KLHL38, TRIB1,
CASC8, PTK2, SLC45A4, ENSG00000271959, CNTLN, TPM2, HRCT1, TMOD1, ALDOB, ENSG00000270982, SVEP1, LPAR1, TNC, LHX6, RBM18, MRRF, CIZ1, URM1, HDAC6, IQSEC2, HUWE1, TSC22D3, KCNE5, ATAD3A, CAMTA1,
CTNNBIP1, VPS13D, IFFO2, ENSG00000158747, MICOS10, MICOS10-DT, ENSG00000270136, LINC00339, LINC01635, ENSG00000289694, LOC107984928, SYTL1, LAPTM5, NKAIN1, SERINC2, NCDN, KIAA0319L, TRAPPC3, MAP7D1, SMAP2, CCDC30, ENSG00000224751, LINC00853, ENSG00000225506, PGM1,
PIGK, ENSG00000289212, MIGA1, RNA5SP21, ADGRL2, SPATA1, GNG5, NGF, NBPF15, ANXA9, ZNF687, THEM5, LINC00970, TNFSF4, CSRP1-AS1, CD34, AL034351.3, CAPN2, DNAH14, TARBP1, DHTKD1, ENSG00000289386, CREM, AL392046.1, ZNF37A,
ENSG00000283930, ENSG00000270352, DDX50, DDIT4, P4HA1, DNAJC9, DNAJC9-AS1, PLAU, KCNMA1, SFTPA2, PRXL2A, RGR, FAS, IFIT2, IFIT5, HHEX, CCNJ, C10orf62, LDB1, ENSG00000289972, CUZD1, FAM24B-CUZD1, FAM53B-AS1, KRTAP5-5, OR55B1P,
TAF10, RNF141, IRAG1-AS1, CYP2R1, ENSG00000270607, LMO2, LINC02739, ENSG00000255139, AP003559.1, MACROD1, CCDC88B, CDC42BPG, PPP2R5B, SYVN1, LRFN4, TMEM134, ENSG00000289908, CCND1, AP003783.1, STARD10, AP002761.2, LIPT2, LIPT2-AS1, CCDC90B, AMOTL1,
MTMR2, RBM7, C11orf71, ENSG00000255663, ENSG00000279771, BCL9L, DPAGT1, ENSG00000289124, ENSG00000254481, IQSEC3, ENSG00000280202, TAPBPL, VAMP1, CHD4, C1RL, C1RL-AS1, RPL7P6, TMTC1, PRICKLE1, SLC48A1, ASB8, FMNL3, RPS26, AC034102.3, CDK4,
MDM2, EEA1, NUDT4, RNU6-808P, GPN3, FAM216A, PPTC7, TBX5, STX2, ZNF140, FGF9, ENSG00000289860, AL353648.1, STARD13, ENSG00000139656, INTS6-AS1, DZIP1, ITGBL1, RN7SKP10, ENSG00000225760, TRD-AS1, NRL, MIA2, RPL36AL, MGAT2,
PCNX4, PCNX4-DT, EXD2, WARS1, WDR25, SNRPN, ENSG00000214265, SNURF, LPCAT4, LINC01852, ENSG00000259269, RNA5SP392, TP53BP1, SPG11, MYO5A, ZNF280D, ENSG00000260870, ITGA11, LOXL1-AS1, MORF4L1, ENSG00000258010, PDE8A, ANPEP, MEF2A, AC019254.2,
TARS3, ABCA3, ABCA17P, ENSG00000289281, MIR365A, REXO5, ERI2, ORC6, MT3, USB1, ZNF319, AC012325.1, CES4A, ENSG00000289415, RIPOR1, THAP11, NFATC3, NIP7, COG8, CYB5B, IL34, NUDT7, FBXO31, MAP1LC3B, MIR6775,
HIC1, PIMREG, NAA38, AC087501.2, LOC124903931, ENSG00000279660, LINC03227, LINC02090, USP22, NATD1, LINC02693, MYO18A, NF1, MIR4733HG, MIR4733, SLFN5, DUSP3, AC015936.2, MAP3K14, MSI2, MTMR4, ENSG00000265982, COG1, CEP295NL, AC100788.1,
LOC124904076, PTPRM, TWSG1, TWSG1-DT, ENSG00000289550, SPIRE1, ARK2C, AC105105.4, RNF152, KDSR, KDSR-DT, AC005909.1, ZNF407-AS1, MADCAM1, PTBP1, ABCA7, ENSG00000267736, LINGO3, GNA15-DT, ZNF358, ENSG00000267986, NDUFB7, EPS15L1, MIR3189, ZNF254,
GRAMD1A, SCN1B, FXYD3, ZFP30, AC011479.4, KCNK6, PVR, MIR8085, ENSG00000268723, SOX11, ENSG00000224128, TRIB2, AC009486.2, ATAD2B, UBXN2A, DNMT3A, OTOF, MEMO1, CDC42EP3, ENSG00000227799, CCDC85A, COMMD1, PCGF1, ACTR3, ACTR3-AS1,
AC110769.2, CDRT15P3, MGAT5, ZEB2, ERMN, RBMS1, HAT1, LINC01960, ENSG00000280414, ENSG00000225808, AC021851.2, ENSG00000225979, CTDSP1, CHPF, TMEM198, CT75, PPP1R7, PASK, ENSG00000233806, SOX12, ZNF343, ENSG00000256566, AL050403.2, AL049648.1, RN7SL690P,
NOL4L, DNMT3B, TP53INP2, RAB5IF, VSTM2L, AL035447.1, ENSG00000132832, PCIF1, ARFGEF2, SPATA2, AL161937.1, LINC01275, CEBPB-AS1, PTPN1, CFAP298, ENSG00000237945, AP001432.1, AGPAT3, KRTAP10-10, UBE2G2, ENSG00000236519, PCBP3, LOC101928796, IGLV1-40, GGT5,
PES1, TCN2, LARGE1, RBFOX2, Z82217.1, SSTR3, TPTEP2-CSNK1E, ENSG00000291015, ENSG00000235647, POLDIP3, Z93241.1, RNU12, PNPLA3, PPP6R2, SCO2, TRNT1, LMCD1, CRELD1, HDAC11, HDAC11-AS1, RBMS3, CMTM7, CRTAP, ENSG00000236411, GORASP1,
TTC21A, ENSG00000230084, TMEM158, LIMD1, LINC02009, RBM6, PARP3, RRP9, GLT8D1, SPCS1, TASOR, PTPRG, PRICKLE2-AS3, FOXP1, CGGBP1, ZNF654, LOC128031834, LOC124909401, GAP43, PARP9, DTX3L, PLXNA1, TMCC1, FAIM, DIPK2A,
CCNL1, LOC100287290, TRIM59, TRIM59-IFT80, AC026353.1, MFN1, FXR1, CHRD, MCF2L2P1, LINC02043, CCDC50, PIGX, CEP19, PCGF3-AS2, ADD1, SLC2A9, WDR1, ATP8A1, ENSG00000260519, USP46, USP46-DT, RPL17P20, UBA6, UBA6-DT, RUFY3,
ANKRD17, BMP2K, RAP1GDS1, ENSG00000214559, ENSG00000289532, ENSG00000288691, LOC101927259, ELF2, ENSG00000145391, AC112236.2, ENSG00000273472, GAB1, TRIM2, ENSG00000288637, C4orf46, SH3RF1, ENSG00000198948, SPCS3-AS1, AC108472.1, ENSG00000279908, LINC02226, MIR4458HG, AC091965.1, LOC100419318, ENSG00000286970,
GDNF, ENSG00000248587, DAB2, ENSG00000289699, ENSG00000286656, ENSG00000289206, ENSG00000177738, ISL1, MAP3K1, SREK1IP1, CWC27, POLR3G, MBLAC2, AC123595.1, AC123595.2, LUCAT1, ARRDC3-AS1, ARSK, SKIC3, SEMA6A, SEMA6A-AS2, HSD17B4, SLC12A2, SLC12A2-DT, ACSL6-AS1,
HNRNPA0, AFAP1L1, TNIP1, LARP1, SGCD, NEURL1B, RNF44, TRIM7, AL138831.2, ENSG00000288904, HMGN4, PRR3, GNL1, VARS1, PIM1, ATP6V0CP3, POLR1C, LRRC73, ENSG00000231881, ENSG00000216347, LINC00472, LOC105377853, FILIP1, HMGN3, HMGN3-AS1,
ENSG00000220960, POPDC1, POPDC1-AS1, HS3ST5, TRAPPC3L, CALHM5, ENSG00000220139, HDDC2, SMLR1, CCN2, MAP3K5, CITED2, ENSG00000289850, FBXO30, EPM2A-DT, SERAC1, GTF2H5, MICALL2, LOC107986760, MIR589, ACTB, LOC105375170, HOXA-AS3, CHCHD2, HSPB1,
FGL2, FZD1, TSC22D4, SH2B2, ENSG00000228393, TSPAN12, CNOT4, ENSG00000271414, CREB3L2, TRBV10-2, TRBV12-3, TRBV12-4, REPIN1, CTSB, FGF20, R3HCC1, PBK, LOC100130612, SARAF, AC044849.1, AC064807.3, TRAM1, LACTB2-AS1, AF181450.1, NDUFAF6,
TP53INP1, NCALD, EIF3H, UTP23, FBXO32, ZFAT-AS1, ENSG00000276140, ENSG00000277732, ZNF696, ENSG00000272172, DOCK8, SMARCA2, PLPP6, ENSG00000288876, RNU4ATAC11P, CA9, PSAT1, ENSG00000186940, ISCA1, SHC3, LINC03062, CDC14B, TSTD2, NCBP1, DNAJC25,
DNAJC25-GNG10, SNX30, SNX30-DT, C5, CNTRL, ZBTB6, AL162391.1, ZBTB34, SH2D3C, ENG, MIR199B, MIR3154, PTPA, UBE2V1P4, ENSG00000246851, SETX, DBH, SAPCD2, TUBB4B, ENTPD8, SHROOM2, MIR1587, ENSG00000289570, PLP2, GPR173,
AMER1, PABPC5, PABPC5-AS1, RTL9, PLAC1, TP73, RNA5SP40, KIF1B, MAD2L2, FBLIM1, FBXO42, CDA, MAN1C1, MAP3K6, IFI6, EPB41, SRSF4, AL109945.1, BSDC1, AGO1, RNA5SP44, TMEM269, PLK3, AKR1A1, ZFYVE9,
AL357673.2, DIRAS3, LHX8, AC099786.1, DNAJB4, AC103591.3, ENSG00000213561, RNA5SP22, PRKACB, ENSG00000271576, SAMD13, LPAR3, BCL10, ENSG00000223653, ENSG00000286758, TGFBR3, PHGDH, ANKRD35, LYSMD1, ENSG00000163156, CGN, S100A5, INTS3, UBE2Q1, MIR921,
ZBTB37, GAS5, RABGAP1L-DT, COP1, ENSG00000236021, KIAA1614, LOC100130137, INAVA, LOC124904582, PHLDA3, KLHL12, ENSG00000287008, ENSG00000289602, PYCR2, ENSG00000255835, RNF187, ENSG00000279306, ENSG00000229228, ERO1B, PFKFB3, CDC123, NUDT5, NSUN6, COMMD3, COMMD3-BMI1,
PIP4K2A, ARHGAP21, FAM238C, MIR4683, ENSG00000287528, HNRNPF, LOC105378305, ENSG00000289834, ENSG00000235316, ZNF503-AS1, DLG5, ENSG00000233871, POLR3A, TSPAN14, WAPL, WAPL-DT, AL138767.1, PAPSS2, CH25H, FGFBP3, FGFBP3-AS1, IDE, KIF11, AL136181.1, CNNM1,
GOT1, GOT1-DT, BLOC1S2, KAZALD1, FBXW4, AC010789.2, DUSP5, ABLIM1, LOC107984273, DENND10, MOB2, COX6CP18, EIF4G2, LOC101928053, MIR6124, TCP11L1, API5, CELF1, FNBP4, LPXN, ENSG00000289058, VPS51, KDM2A, CHKA, ENSG00000255236,
ENSG00000279459, KRTAP5-9, AP003119.1, ENSG00000255234, FZD4, FZD4-DT, MIR4492, NECTIN1, ENSG00000254854, LOC101929227, LINC02727, NRGN, ROBO4, CHEK1, ENSG00000288907, LOC101929473, ENSG00000289398, PRDM10-DT, RAD52, AC004803.1, ENSG00000272921, AKAP3, NDUFA9, ENSG00000255639, ENSG00000285238,
COPS7A, AC125494.3, ENSG00000288814, M6PR, AC022276.1, BCAT1, ENSG00000255921, REP15, AC009511.2, TMEM117, AC008035.1, RAPGEF3, PFKM, POU6F1, NR4A1AS, AC027287.2, PYM1, DDIT3, MBD6, MON2, SRGAP1, KICS2, ENSG00000243024, IRAK3, MIR618,
CRADD, ENSG00000213250, AMDHD1, CCDC38, CHPT1, NFYB, ENSG00000257119, AC008119.1, ENSG00000286220, ENSG00000290863, NAA25, TRAFD1, DRC10, TPCN1, SLC8B1, FBXW8, ORAI1, OGFOD2, ABCB9, ENSG00000256028, KMT5A, LOC105370047, SLC15A4, LOC101928764, MIPEPP3,
ENSG00000229609, MTIF3, ENSG00000289827, ALG5, MRPS31, FNDC3A, AL161421.1, CAB39L, SETDB2, DLEU2, SLITRK5, MIR4500HG, DNAJC3, DNAJC3-DT, STK24, ENSG00000224418, GAPDHP22, ASNSP3, PCCA, ENSG00000274605, ARHGEF7, ATP11A, ENSG00000274922, MCF2L, DCUN1D2,
TRAV38-2DV8, AJUBA, ENSG00000258457, ENSG00000259132, ENSG00000279656, CMTM5, DHRS4L2, CIDEB, LTB4R, ENSG00000287142, BAZ1A, BAZ1A-AS1, FRMD6, NID2, FERMT2, AL352979.4, CNIH1, DACT1, GPR135, SGPP1, ESR2, AL391262.1, SUSD6, SRSF5, RPL7AP6,
HEATR4, ABCD4, TTC7B-AS2, GLRX5, ZBTB42, LOC105370777, ENSG00000276107, FRMD5, GOLM2, DNAAF4, DNAAF4-CCPG1, DENND4A, ENSG00000271232, THSD4, REC114, COX5A, ENSG00000291159, ENSG00000254779, LOC105370947, RNU7-195P, ENSG00000259685, AC124248.2, RN7SL363P, UNC45A, ENSG00000280304,
CAPN15, ENSG00000259910, KREMEN2, SRL, CIITA, ENSG00000262097, KIAA2013P1, AC008731.1, DNAJA2, DNAJA2-DT, N4BP1, ENSG00000289119, ENSG00000259962, NUTF2, ZNF23, ENSG00000247324, CDYL2, RNF166, CTU2, GALNS, TRAPPC2L, RILP, SERPINF1, AC099684.3, AC006435.1,
METTL16, CYB5D1, AC005695.3, ENSG00000230647, SNHG29, ENSG00000277108, SNORD49A, UNC119, NUFIP2, GIT1, AC104564.4, MMP28, PIGW, MYO19, KRTAP4-11, KRTAP4-2, ENSG00000251439, KRTAP9-8, BRCA1, AC003043.1, ENSG00000261575, ENSG00000291018, GOSR2, ENSG00000261886, ENSG00000262633,
TBKBP1, CDK5RAP3, MIR10A, HOXB5, PCTP, ENSG00000262408, SCPEP1, MIR4736, ENSG00000289147, ENSG00000266943, MED13, ENSG00000289293, ICAM2, WIPI1, ENSG00000267203, SOX9, SOX9-AS1, HID1, GALK1, UBALD2, TNRC6C, ACTG1, ENSG00000289182, SLC16A3, MIR6787,
EPB41L3, ENSG00000280302, B4GALT6, AC017100.1, LOC112268208, ENSG00000267583, ARK2N, PMAIP1, AC064801.1, PHLPP1, AC090337.2, ENSG00000289131, ENSG00000266844, PIAS4, UBXN6, GPR108, ANGPTL6, SLC44A2, QTRT1, EPOR, JUNB, PRDX2, THSD8, WIZ, GARRE1,
USF2, HAMP, SERTAD3, SERTAD3-AS1, L34079.2, ZNF428, CKM, ENSG00000269151, GRIN2D, MYADM, LENG9, MZF1, RPL23AP79, CENPO, PTRHD1, YPEL5, EHD3, NLRC4, AC010883.3, LRPPRC, ENSG00000288707, CIMIP6, SERTAD2, LINC01816, PCYOX1,
ANKRD53, DYSF, SFXN5, FBXO41, ACTG2, MTHFD2, AC073263.2, MRPL53, PDCL3, RNF149, MIR5696, IL1R1-AS1, UXS1, SH3RF3, ENSG00000259863, ENSG00000226856, LINC03124, LINC02631, AC092620.2, LINC01817, RND3, NMI, PRPS1P1, SCN2A, AC009495.2,
AC104088.3, UBE2E3, AC068196.1, ITPRID2, ENSG00000260742, PPP1R1C, AC005540.1, STK17B, CNPPD1, ENSG00000290093, TUBA4B, ACSL3, HDLBP, ING5, LINC01730, AL161938.1, RPL12P12, ENSG00000226875, GZF1, NINL, ENSG00000236542, GDF5, AL391095.3, FITM2, LOC100131496,
ZMYND8, ZNF217, AURKA, CSTF1, PTK6, AL355803.1, BACH1-IT1, TTC3, PDE9A, TRAPPC10, AC006547.2, PRODHLP, AP000553.8, CABIN1, ENSG00000227838, LIF, LIF-AS2, TBC1D10A, DRG1, EIF4ENIF1, AL096701.4, HMOX1, RASD2, AL022315.1, SH3BP1,
ENSG00000285304, ENSG00000272834, ENSG00000235159, ENSG00000289044, TATDN2, ENSG00000289763, CSTBP1, ENSG00000251038, TIMP4, SH3BP5, RBMS3-AS3, UBP1, APRG1, LZTFL1, MAP4, SLC26A6, QRICH1, ENSG00000290315, LINC03143, RASSF1, IQCF6, ABHD14B, CACNA2D3-AS1, KCTD6, AC116036.2,
LMOD3, TMEM30CP, OR7E100P, LRRC58, BTNL12P, PDIA5, SNX4, ENSG00000251614, SLC9A9, PLSCR1, PFN2, PLCH1, SLC66A1LP, RPL22L1, MCCC1, ECE2, LINC02048, ENSG00000231770, XXYLT1-AS1, TNK2, FGFRL1, CTBP1, MAEA, EVC2, EVC,
MAN2B2, TADA2B, CFAP184, FBXL5, PACRGL, LIAS, RPL9, APBB2, RPL36P8, TSPAN5, ENSG00000260641, LINC02173, LEF1, LEF1-AS1, PITX2, ARLN, MAD2L1, ENSG00000250938, NDUFC1, NAA15, ENSG00000286320, PDGFC, RPL6P11, ENSG00000229204, WWC2,
WWC2-AS2, ENSG00000249096, LINC02236, AC025171.5, ANXA2R, ENSG00000249779, CENPH, ENSG00000280187, POLK, AC026726.1, REEP5, RNU2-49P, SNX24, PPIC, ENSG00000249996, MIR3936, PCBD2, ENSG00000279799, PURA, PCDH12, HMHB1, IL17B, SLC36A1, RNA5SP197, CNOT8,
AC008443.9, ECI2, ECI2-DT, AL136309.4, RANBP9, CAP2, FAM8A1, ENSG00000286885, RNF144B, BTN3A2, ZNF165, AL121944.1, PGBD1, PPP1R11, IER3, ABHD16A, HSD17B8, PHF1, LEMD2, APOBEC2, TREM2, ENSG00000272170, AARS2, GSTA4, RN7SK,
SMAP1, ENSG00000224944, AL033379.1, ENSG00000285446, UST, SFT2D1, LOC100289495, RNASET2, ENSG00000249141, WDR27, C6orf120, ENSG00000285733, RPL12P23, ENSG00000287883, AMZ1, CDCA7L, HOXA1, ZNRF2, INHBA-AS1, LINC00957, ENSG00000285596, ENSG00000290758, PGAM2, AC017116.1, PURB,
AC004854.2, ABCA13, ENSG00000218586, TPST1, GTF2IP4, SPDYE10, ENSG00000227785, STEAP2, STEAP2-AS1, HEPACAM2, ENSG00000225807, ENSG00000184414, ENSG00000289886, MYL10, DOCK4, SAMTOR, MDFIC, ENSG00000273571, CTTNBP2, CALD1, TRBV12-2, FASTK, TMUB1, SDAD1P1, POFUT3,
PXDNL, NSMAF, VCPIP1, C8orf44-SGK3, AC009812.1, RN7SL107P, SNX16, LINC02235, CIBAR1, CIBAR1-DT, PDP1, MIR378D2HG, ENSG00000253438, GLI4, TOP1MT, KANK1, RIC1, INCR1, AL137017.1, BNC2, AL591222.1, SIGMAR1, GALT, ENSG00000258728, CCL19,
VCP, GLIPR2, GNE, ENSG00000204860, ENSG00000237557, MAMDC2, ENSG00000289163, ZFAND5, ENSG00000288865, ENSG00000270954, PCSK5, CENPP, NOL8, ANP32B, AL359710.1, PGAP4, TNFSF15, TRIM32, ASTN2, STOM, LOC102723324, AL589923.1, FPGS, BBLN, IER5L,
GPRACR, POMT1, LINC02908, FUT7, LINC00102, SCML2, SH3KBP1, EIF1AX-AS1, BCOR, ENSG00000288759, SYN1, USP27X-DT, MID2, ENSG00000271677, RAP2C, RAP2C-AS1, MAP7D3, UBL4A, TAS1R3, ESPN, SLC25A34, ENSG00000237938, CLCNKB, FAM131C2P, CROCCP3,
SLC66A1, AKR7A2, SLC9A1, HDAC1, MIR3605, STK40, UTP11, LINC02811, HIVEP3, DMAP1, AL445183.1, IFT25, ENSG00000260971, DOCK7, DOCK7-DT, ELOCP18, RABGGTB, MCOLN3, SYDE2, BCAR3, MIR760, AL049796.1, ENSG00000235501, PALMD, AC093157.2,
CYB561D1, RBM15, RBM15-AS1, ST7L, CAPZA1, NBPF8, PIAS3, OTUD7B, TARS2, ECM1, ADAMTSL4, MIR4257, CHTOP, DENND4B, ENSG00000289935, AL358472.4, KCNN3, PBXIP1, RUSC1, RUSC1-AS1, FCRL3-AS1, DUSP12, OLFML2B, ATP1B1, SUCO,
XPR1, SWT1, TRMT1L, IVNS1ABP, IPO9, IPO9-AS1, ENSG00000214796, RCOR3, SLC30A1, BROX, AIDA, DNAJB6P6, LOC102723834, AL359764.3, ENSG00000227671, ENSG00000290683, WDR37, IL15RA, VIM, ARL5B, DNAJC1, SPAG6, ENSG00000231976, SVIL-AS1, LOC105376473,
ELOBP4, ZNF33B, LOC105378268, SLC16A9, REEP3, NPFFR1, LINC02622, UNC5B, PSAP, DDIT4-AS1, CAMK2G, SAMD8, MIR4678, PCGF5, SORBS1, KAZALD1-DT, ENSG00000234699, GFRA1, EIF3A, ENSG00000289126, AC063960.2, PLEKHA1, FUOM, POLR2L, TSPAN4,
RHOG, TRIM66, TEAD1, BTBD10, SOX6, AL035078.3, TRIM44, ENSG00000241228, MIR3973, CREB3L1, MADD, SLC43A1, B3GAT3, RELA, RELA-DT, EFEMP2, KLC2, INPPL1, ARAP1, RAB6A, AP002770.1, KLHL35, CCDC83, ENSG00000279742, PANX1,
FUT4, SRSF8, PDGFD, CASP4, AASDHPPT, KBTBD3, RNA5SP349, ENSG00000235910, SIDT2, ENSG00000254892, ENSG00000263873, MIR100HG, KCNJ5, MIR8052, ENSG00000289832, ZNF384, ENSG00000289303, A2M, LOC105369728, ENSG00000291107, LINC02909, ENSG00000257643, LINC02471, PUS7L, IRAK4,
ENSG00000273015, SLC38A2, SLC38A2-AS1, CCNT1, PRKAG1, BCDIN3D, IKZF4, COQ10A, AVIL, LOC100419700, CNOT2, PRANCR, KCNMB4, ZDHHC17, SYT1, SLC6A15, BTG1, SOCS2, MIR5700, AC010205.1, FAM222A, DIABLO, HIP1R, ATP6V0A2, AC068790.2,
AC068790.5, ENSG00000278973, ENSG00000280444, PGAM5, RNA5SP379, GJA3, ENSG00000236094, ENSG00000237637, BRCA2, ZAR1L, N4BP2L1, PDS5B, NBEA, ENOX1, AL162713.2, SIAH3, SUCLA2, NUDT15, AL137060.3, AL158195.1, TDRD3, ING1, PCID2, CUL4A, GAS6,
GAS6-DT, CDC16, UPF3A, KLHL33, SLC7A8, RNU6-1138P, SLC22A17, G2E3-AS1, NFKBIA, BMP4, AL161756.1, CHURC1-FNTB, CHURC1, MIR4708, ENSG00000289626, SLC39A9, ERH, LTBP2, FOXN3, TRIP11, DDX24, IFI27L1, SYNE3, SNHG10, ATG2B,
GSKIP, CYP46A1, RN7SKP92, DYNC1H1, MIR4309, LINC02323, TNFAIP2, ENSG00000289917, MARK3, TEDC1, KATNBL1, TUBGCP4, ZSCAN29, AC068722.2, RNU6-94P, ENSG00000259241, RAB27A, AC018926.2, RFX7, MINDY2, MINDY2-DT, DIS3L, DIS3L-AS1, CLN6, ENSG00000260007,
NPTN-IT1, LOXL1, EFL1, NR2F2-AS1, MRPL28, Z97653.1, TRAF7, SRRM2, SRRM2-AS1, FLYWCH1-AS1, GREP1, TRIDDENT, AC138420.1, DEXI, APOLTP, SNN, NTAN1, USP31, LINC02192, SIAH1, MT2A, PHAF1, TRADD, FBXL8, CTCF,
AC027682.4, ST3GAL2, AC009097.3, PMFBP1, MAF, CDH13, RPH3AL-AS1, ABR, MIR22HG, RAP1GAP2, P2RX5, P2RX5-TAX1BP3, ZNF232, ZNF232-AS1, EIF5A, MIR4521, ADORA2B, LOC102724624, LINC01563, CDK5R1, ENSG00000264174, PEX12, LOC105371749, LHX1-DT, SOCS7,
ARHGAP23, NEUROD2, ENSG00000287644, KRTAP3-3, KRTAP4-9, KRTAP9-4, KRTAP9-9, KRTAP9-7, HAP1, STAT3, TUBG1, RETREG3, VPS25, LINC02594, G6PC3, NMT1, KANSL1, KANSL1-AS1, MIR5089, ITGB3, ENSG00000259753, NFE2L1, NFE2L1-DT, NME1-NME2, NME1,
NOG, MIR4729, CCDC47, DDX42, ENSG00000237854, LOC124904048, ENSG00000291214, ENSG00000227036, ENSG00000266501, TSEN54, MXRA7, TMC6, AC145207.2, PYCR1, ASPSCR1, AP001033.3, AP005482.2, GATA6, GATA6-AS1, UBE2CP2, AC011731.1, TTC39C, TTC39C-AS1, IMPACT, RNF138,
ENSG00000265008, GAREM1, FECH, LMAN1, ZNF236, ZNF236-DT, TXNL4A, AC010641.2, MIDN, NFIC, ENSG00000289254, DAPK3, VMAC, ENSG00000267314, KRI1, TNPO2, TMEM38A, SMIM7, IL12RB1, MAST3, KXD1, ATP13A1, ZNF682, AC092279.1, LRP3,
HSPB6, PROSER3, ZNF527, PLEKHG2, SELENOV, EID2B, AC011500.3, PLD3, ZNF235, PRKD2, AC008622.2, KDELR1, AC022154.1, ZNF331, TMEM18, ALLC, ROCK2, ITSN2, LOC107985876, SOCS5, ENSG00000222005, ENSG00000289247, SLC1A4, ACTR2, ENSG00000273763,
PRADC1, CCT7, TPRKB, TTC31, CCDC142, TMEM127, AC012442.2, LINC01191, TMEM37, TMEM177, GYPC, MIR4783, AC010976.1, UGGT1, ENSG00000289982, QTMAN-AS1, ZEB2-AS1, ARL5A, RPRM, COBLL1, XIRP2, GULP1, OSGEPL1, AC013468.1, MYO1B,
MYO1B-AS1, ANKRD44, NIF3L1, PPIL3, BMPR2, AC064836.3, ENSG00000289490, PLCD4, TUBA4A, AGFG1, PTMA, ENSG00000260622, HJURP, ARL4C, UBE2F, ADAM33, PANK2, ENSG00000229539, BMP2, TMX4, ENSG00000229766, ABHD12, MTCL2, RNF114, BCAS4,
RTEL1-TNFRSF6B, RTEL1, MIR4759, ADAMTS5, ENSG00000156273, SCAF4, ENSG00000159216, CBR1, ENSG00000289001, DOP1B, HLCS, DYRK1A, AP001437.1, NDUFV3, PTTG1IP, COL6A1, AP001476.2, AC000067.1, UBE2L3, ENSG00000227755, AP000356.2, KIAA1671, TIMP3, ENSG00000288777, APOL2,
H1-0, TNRC6B, SREBF2, CYB5R3, ENSG00000182257, ENSG00000241990, AL121672.3, CERK, SBF1, CHKB, CHKB-DT, BRPF1, TSEN2, COLQ, ENSG00000230807, STT3B, ENSG00000288926, OSBPL10-AS1, AC092053.6, ZNF589, UCN2, RASSF1-AS1, GRM2, ABHD14A-ACY1, ABHD14A,
STAB1, PRKCD, DCP1A, LRTM1, CADPS, PRICKLE2-AS1, LINC00870, RNU7-119P, ARL13B, PROS1, SENP7, NFKBIZ, NECTIN3, ENSG00000242242, ARHGAP31-AS1, NPHP3, NPHP3-AS1, NPHP3-ACAD11, ANAPC13, RBP1, AC117383.1, SHOX2, NCEH1, AC108667.2, NLGN1,
ATP11B, ENSG00000240063, ABCF3, VWA5B2, LINC02069, GPS2P2, ENSG00000223812, ENSG00000232873, ENSG00000226435, ENSG00000291192, LINC02481, PFDN1P2, N4BP2, ENSG00000205794, NIPAL1, CNGA1, RASL11B, PRDM8-AS1, HNRNPDL, MIR575, SCD5, WDFY3, WDFY3-AS2, RNU6-112P, HERC5,
SNCA, PDLIM5, MTTP, TRMT10A, LINC02945, ANXA5, EDNRA, STOX2, RPL6P16, LINC02363, FAT1, ENSG00000286961, ZFR, C1QTNF3, AC025754.1, ANXA2R-AS1, MTREX, DHX29, ENSG00000248727, PLK2, PDE4D, PIK3R1, LINC01386, ANKDD1B, DMGDH,
BHMT2, ACOT12, ENSG00000289462, GGCTP1, ELL2, AC104123.1, PAM, AC091917.2, SLC25A46, COMMD10, ENSG00000271918, CHSY3, AC034206.1, REEP2, PROB1, CYSTM1, EIF4EBP3, TMCO6, JAKMIP2, ADRB2, UBTD2, ARL2BPP6, RAB24, PRELID1, PRR7,
ENSG00000246334, ADAMTS2, MRNIP, MRNIP-DT, MAPK9, MAPK9-DT, CNOT6, AC008443.4, MIR6720, WRNIP1, ENSG00000216657, AL160400.1, H2AC6, H2BC4, ENSG00000291336, H3C12, AL645939.4, AL645939.5, MIR4646, ZBTB12, ENSG00000225914, ARMC12, ENSG00000232909, TFEB, RRP36,
PTK7, MYMX, DRC5, MCM3, SLC35A1, MIR2113HG, POU3F2, LINC00222, DCBLD1, SMPDL3A, EPB41L2, LOC100421775, STXBP5, LRP11-AS1, PRR18, PDCD2, PDGFA-DT, GNA12, RBAK, RBAK-RBAKDN, THSD7A, DGKB, ENSG00000290106, SKAP2, FKBP14,
KBTBD2, TRGV5P, TRG-AS1, COA1, URGCP, URGCP-MRPS24, YKT6, NUDCD3, UPP1, CRCP, ENSG00000290090, POM121, AC211476.2, VPS37D, ELN, RHBDD2, TMEM243, CDK14, AC002456.1, CDK6-AS1, FIS1, NRCAM, ZNF277, RNA5SP241, ZNF800,
CALU, EXOC4, AKR1B1, AKR1B10, TRBV5-5, ZNF783, CHPF2, KMT2C, FABP5P3, XRCC2, RN7SL178P, FDFT1, ZDHHC2, VPS37A, CNOT7, SLC7A2, INTS10, XPO7, EBF2, AC068931.1, ENSG00000239218, AC067817.1, TCIM, SPIDR, ASPH,
MIR4470, ADHFE1, ENSG00000285791, AC009879.4, SULF1, EYA1, RDH10-AS1, STAU2-AS1, UBE2W, ENSG00000258677, ENSG00000286113, PAG1, DPY19L4, RPL30, ENSG00000288752, ANKRD46, CTHRC1, TRPS1, HAS2-AS1, AC104316.2, ZHX1, PVT1, TRAPPC9, DENND3, PYCR3,
GFUS, ZNF623, SCX, TYRP1, TTC39B, ACO1, AQP3, PTENP1, PTENP1-AS, NMRK1, ENSG00000279715, GAS1RR, S1PR3, ENSG00000289123, ENSG00000286850, SUSD1, FKBP15, AKNA, PTGS1, MIR181A2HG, CERCAM, CRAT, ENSG00000289933, PRRC2B, SLC2A6,
LOC124902301, LRRC26, MIR3621, TRAPPC2, REPS2, MBTPS2, TMEM47, USP11, TIMP1, SUV39H1, PQBP1, TIMM17B, USP27X, APEX2, ARMCX4, MORC4, ENSG00000289923, PSMD10, ATG4A, CHCHD2P1, EOLA2, EOLA2-DT, LOC124905237, SRPK3, FUNDC2
